# hsa-miR-3937

Organism: Homo sapiens
Source: Enrichr library TargetScan microRNA 2017
Set type: predicted targets of a microRNA
Resource: http://www.targetscan.org/

Genes (1087):
AAR2, ABCD1, ABHD2, ABL1, ABR, ACAP3, ACOT13, ACSL1, ACVR2B, ADARB1, ADGRB1, ADGRF1, ADGRL1, ADIPOR2, ADISSP, ADM2, ADM5, ADRA2B, AEBP2, AFF3, AFF4, AGAP1, AGPAT2, AGPAT4, AGRN,
AHNAK, AHRR, AIF1L, AIFM2, AIPL1, AK1, AKNA, ALDH3A1, ALG1L1P, ALX4, AMMECR1L, ANKFY1, ANKLE2, ANKS1A, ANO9, ANTXR1, AP5Z1, APH1A, APLNR, APOBEC3F, APOLD1, AQP10, ARC, ARFGAP1, ARGFX,
ARHGAP35, ARHGDIA, ARHGEF15, ARK2C, ARMCX6, ARX, ASB11, ASPNAT, ATAD3C, ATF3, ATG4B, ATG7, ATIC, ATP11A, ATP1B4, ATP2B3, ATP6V1C1, ATXN3, ATXN7L3, B4GALNT4, BABAM2, BAIAP2, BBS5, BCAN, BCAP31,
BCR, BDH1, BEND3, BFAR, BICDL1, BICRA, BIRC5, BLK, BLOC1S3, BLTP3A, BMPR1B, BRD3, BRD4, BRF1, BRMS1, BSN, C10orf71, C11orf21, C15orf40, C15orf62, C16orf86, C19orf25, C1orf159, C1orf21, C1QA,
C1QL1, C1QTNF8, C2orf72, C7, CA5B, CABLES1, CABP2, CABP4, CABP7, CACNA1C, CACNA1H, CACNA1I, CACNG4, CACYBP, CALML5, CALN1, CAMK2A, CAMKK2, CAPN15, CARD14, CASKIN1, CASP10, CASP9, CASZ1, CAV2,
CBFA2T3, CBX2, CBX5, CBX7, CCDC125, CCDC69, CCDC81, CCDC97, CCL19, CCN4, CCNL2, CCNP, CCR6, CD300LD-AS1, CD5L, CD7, CD79A, CD81, CD96, CDC42EP1, CDCA5, CDIP1, CDK19, CDK5R1, CDKN1A,
CDSN, CEACAM8, CELF1, CELF4, CENPN, CENPO, CEP170B, CEP41, CEP63, CEP85, CFAP20, CFAP44, CGREF1, CHAF1A, CHAMP1, CHD5, CHFR, CHID1, CHLSN, CHPF2, CHST1, CHST13, CHST15, CIPC, CLCN6,
CLDN23, CLEC2L, CLMN, CLYBL, CNNM3, CNNM4, CNOT1, COA8, COL16A1, COL18A1, COL4A2, COL9A3, CORO2B, COX19, CPM, CPNE5, CPSF2, CRACR2B, CRP, CRPPA, CRTC1, CRTC3, CRX, CSDC2, CSDE1,
CSF2RB, CSK, CSNK1A1L, CSNK1E, CSNK1G1, CSNK2A2, CSPG4, CTBP1, CTDP1, CTDSPL, CTXN1, CUX1, CXCL12, CYP3A4, CYP46A1, CYREN, CYSTM1, CYTH2, CYTH3, DAGLA, DBN1, DCAF12L2, DCLK2, DCTN5, DCUN1D2,
DDA1, DEF8, DENND11, DENND2A, DENND6A, DESI1, DGKD, DHCR24, DIDO1, DIP2C, DIPK2B, DIRAS1, DIRAS2, DIS3L2, DISP3, DLG2, DLG5, DLL1, DLL4, DLX1, DLX2, DMPK, DNAJA3, DNAJB11, DNAJB12,
DNAJC11, DNAJC27, DNAL1, DOK3, DPP9, DPPA4, DPYSL4, DPYSL5, DRC11, DSC2, DSCAM, DUSP4, ECEL1, EEF2K, EFHD2, EFNA2, EFTUD2, EI24, EIF3B, EIF3C, EIF3CL, EIF4G1, ELAVL1, ELAVL3, ELN,
ELOA, EMILIN1, EMILIN2, ENHO, ENTREP2, EPB41L4A, EPG5, EPHA4, EPHB4, EPHX1, EPO, ERC1, ESYT3, EVA1A, EVC, EXPH5, EXTL3, EYA1, F11R, FAF2, FAM169BP, FAM174B, FAM32A, FAM50B, FAM53A,
FAM53B, FASN, FAT3, FBLN7, FBRSL1, FBXL15, FBXL18, FBXL22, FBXL9P, FBXO17, FBXO45, FBXO46, FEV, FGFRL1, FKBP8, FLNA, FLYWCH1, FNBP1, FOSB, FOSL1, FOXF1, FOXN3, FOXO3, FOXRED2, FPGS,
FRMD8, FSTL3, FUT3, FUT6, FZD1, FZD7, GABRB1, GALNT2, GALNT7, GALR3, GASK1A, GATAD1, GBP4, GBP5, GCAT, GCK, GEN1, GFER, GFRA2, GGA2, GGCX, GJA3, GLOD4, GLT1D1, GMPR,
GNAI2, GNAO1, GNAZ, GNB4, GNG7, GNL3L, GOSR1, GPC1, GPER1, GPI, GPIHBP1, GPR161, GPR17, GPR68, GPRIN1, GPT2, GRAMD4, GRID1, GRIK3, GRIK5, GRIN2D, GRK1, GRM4, GRSF1, GSTT1,
GTF3C1, GTPBP1, GUCY2C, GYS1, H2AX, HAS2, HAS3, HAUS5, HCAR1, HDAC2, HECW1, HELZ2, HERC2, HES2, HEYL, HLA-DRB3, HMGA1, HMX1, HNF1A, HNF4A, HOXB8, HOXC11, HOXD8, HP1BP3, HR,
HRH4, HSPA12A, HTRA3, HTT, HUWE1, IBA57, ICE2, ID4, IDE, IER5L, IFNAR1, IFT54, IGDCC3, IGF1R, IKBKG, IL17D, IL1B, IL21R, IL2RB, ILK, IMPDH1, INF2, ING5, INHBB, INTS6,
IP6K2, IQCE, IQSEC1, IQSEC3, IRAK3, IRF1, IRF4, IRGQ, IRX4, ITPK1, ITPKB, JAM3, JMJD4, JPH3, JPT1, JUN, JUNB, KALRN, KBTBD11, KBTBD12, KBTBD2, KCNA6, KCNAB2, KCNC1, KCNC3,
KCNE5, KCNG1, KCNG4, KCNIP3, KCNK5, KCNMA1, KCNS1, KCTD12, KCTD5, KDM5A, KDM6B, KHNYN, KIAA0513, KIAA1191, KIF13A, KIF1A, KIF21B, KIF3C, KLB, KLC2, KLF10, KLF13, KLHL25, KLHL30, KLHL6,
KLK15, KLK7, KPNA4, KRABD4, KRT23, KRT82, KRT86, KRTAP11-1, L3MBTL2, LARP1, LCN15, LDB3, LDLR, LDLRAD2, LDLRAP1, LENG8, LGALS8, LGI2, LGI4, LHFPL3, LIMS2, LIN28B, LINC02693, LINC03040, LINGO4,
LLGL1, LMNB2, LMO1, LMO4, LMTK2, LMX1B, LONP2, LONRF2, LPCAT1, LRFN4, LRPAP1, LRRC15, LRRC19, LRRC26, LRRC27, LRRC3, LRRC32, LRRC45, LRRC47, LRRC56, LRRC58, LRRC8A, LRTOMT, LSS, LTBP4,
M1AP, MAEA, MAN1B1, MAN2A2, MAN2B2, MAP1LC3A, MAP1S, MAP3K10, MAP3K13, MAPK10, MAPK1IP1L, MAPT, MATN1, MAU2, MAVS, MBD3, MCCC2, MCPH1, MEAK7, MED22, MED29, MEGF8, MEIS3, MELTF, MGAT5B,
MGLL, MIA2, MICAL3, MICALL1, MICOS13, MID2, MIOX, MKI67, MKNK1, MKNK2, MLLT1, MLLT6, MMACHC, MMP25, MN1, MNT, MOCS3, MPIG6B, MPL, MPRIP, MPV17L, MREG, MRPL57, MS4A2, MSANTD1,
MSLN, MTG2, MTHFSD, MTMR12, MTURN, MUC5B, MVK, MXD3, MYADM, MYBBP1A, MYD88, MYH10, MYO9B, N4BP1, N4BP2, NACC2, NADK, NAT10, NBEAL2, NCAPD2, NCAPG, NCOR2, NCS1, NDOR1, NDRG4,
NDST1, NDUFA10, NEDD4L, NEK2, NEU1, NF1, NFAM1, NFASC, NFIC, NFKB1, NFKBIB, NGFR, NHLH2, NHLRC2, NIBAN2, NLE1, NLGN2, NOL9, NOS3, NOTCH1, NPLOC4, NPW, NR2C2, NR2E1, NRXN1,
NSMF, NSUN4, NTRK2, NUAK2, NUDT4, NUDT8, NUP210, NUTM2D, NUTM2G, OGFOD3, OPCML, ORAI2, OTOF, OTP, OTUB1, OTUB2, P2RX4, P2RX7, P3H4, P4HB, PACS1, PAFAH1B2, PAK6-AS1, PANX2, PAQR4,
PAQR5, PARL, PARP10, PARP11, PARVA, PARVG, PAX2, PAX3, PAX8, PC, PCBD2, PCSK4, PCYT2, PDE4A, PDE4C, PDK3, PDSS2, PDXK, PECAM1, PEX10, PFKP, PHKG2, PHOSPHO1, PHOX2A, PHOX2B,
PHYHIP, PI16, PIGR, PIK3C2A, PIK3CD, PIK3R2, PIM3, PIP5K1C, PIPOX, PITPNM2, PLCB3, PLD4, PLEC, PLEKHF1, PLEKHG4B, PLEKHM3, PLIN4, PLS3, PLSCR3, PLXND1, PMEPA1, PMM2, PNMA8B, PNOC, PNPLA2,
PODNL1, POLE3, POLH, POLR2E, POLR2H, POLR2L, POM121, POM121C, POU2F2, POU3F1, PPP1R12C, PPP1R16B, PPP1R3B, PPP1R9B, PPP5C, PRELP, PREX1, PRKAG3, PRKAR1B, PRKCA, PRKCG, PRM1, PRMT2, PRR11, PRR35,
PRRC2B, PRRG1, PRRG2, PRSS8, PRX, PSCA, PSKH1, PSMA1, PSPH, PSTPIP2, PTAFR, PTCH2, PTDSS2, PTGFRN, PTPRJ, PTTG1IP, PVR, PXMP4, PXN, PYCR3, RAB15, RAB17, RAB40C, RAB5C, RAC2,
RAI1, RANGAP1, RAPGEF1, RAPGEF3, RASD2, RASGRP4, RASIP1, RASSF4, RAX, RBFA, RBM15B, RBM19, RBM38, RBM41, RBM5, RCC1L, RCC2, RECQL5, REEP6, RELT, RETREG3, RFNG, RFT1, RFX2, RFXANK,
RGMA, RGS6, RGS9BP, RHOA, RHOD, RIOK1, RMP64, RNF125, RNF126, RNF150, RNF166, RNF187, RNF207, RNF216, RNF40, RNF44, RPA1, RPL28, RPP25, RPTOR, RPUSD1, RREB1, RRP1, RRP7A, RSAD2,
RSPO4, RTL6, S100A13, S100B, SACK1G, SACK1H, SAMD12, SBF1, SBK1, SCD, SCN1B, SCN5A, SDC3, SDHAF1, SDK2, SEC61A1, SECTM1, SEMA3E, SEMA3F, SENP5, SEPTIN4, SERPINE1, SETDB2, SEZ6, SF3B5,
SGF29, SGTB, SH3GL1, SH3RF3, SHB, SHISA9, SHISAL1, SHOX, SHPK, SHROOM4, SIAH2, SIGLEC10, SIRAL1, SIRAL2, SKI, SKIDA1, SLC11A1, SLC12A5, SLC16A3, SLC16A9, SLC17A9, SLC19A1, SLC1A4, SLC24A4, SLC25A32,
SLC25A35, SLC26A11, SLC27A1, SLC29A4, SLC2A4RG, SLC2A6, SLC30A4, SLC34A2, SLC35B4, SLC35E2A, SLC35E2B, SLC38A12, SLC43A2, SLC46A1, SLC50A1, SLC60A1, SLC6A17, SLC6A6, SLC7A5, SLIT3, SLX4, SMARCAD1, SMG1, SMIM21, SMPD3,
SMPDL3B, SMU1, SNRK, SNRPD2, SNX27, SNX8, SON, SORBS2, SORBS3, SORCS2, SPAST, SPATA13, SPECC1, SPMIP5, SPMIP7, SPOCK2, SPOP, SPPL2B, SPSB1, SPTBN4, SQSTM1, SRC, SRCIN1, SRF, SRL,
ST3GAL2, ST3GAL3, STAC3, STARD8, STAT3, STK10, STK11, STK35, STRN, STS, STUM, STX1B, STX2, STX6, SUFU, SULT4A1, SYN1, SYNGR1, SYNGR2, SYNJ2, SYNPO, SYNPO2, SYT14, SYT7, TADA2B,
TAF1C, TAFA5, TAT, TATDN2, TBC1D13, TBC1D14, TBC1D15, TBC1D20, TBC1D24, TBC1D2B, TBL1XR1, TBX1, TCF21, TCF7, TCF7L1, TCN2, TEAD1, TECR, TENT5A, TES, TFCP2L1, TGOLN2, TINAGL1, TK2, TMC8,
TMEM102, TMEM105, TMEM120B, TMEM121B, TMEM151B, TMEM169, TMEM184A, TMEM184B, TMEM201, TMEM217, TMEM236, TMEM242, TMEM25, TMEM250, TMEM47, TMEM69, TMEM71, TMEM94, TMPRSS4, TMTC1, TNFRSF4, TNFRSF8, TNRC6A, TOB2, TOLLIP,
TOR1AIP2, TOR1B, TP73, TPCN2, TPM3, TPPP, TPST1, TRA2B, TRAF1, TRAF3, TRAF6, TRAPPC10, TRARG1, TREM1, TRIM13, TRIM50, TRIM58, TRIM65, TRIM9, TRL-AAG2-3, TRMT10B, TRMT61A, TRPM7, TRPV4, TSC1,
TSC22D4, TSHZ2, TSKU, TSPAN10, TSPAN17, TSPAN31, TSPEAR, TSPYL4, TSTD2, TTBK1, TTC1, TTC36, TTC9, TTPAL, TTYH2, TTYH3, TVP23C, TXLNG, UBA2, UBE2L3, UBE2O, UBE3C, UBR2, UBTD1, UGGT1,
UGGT2, ULBP1, ULK1, UNC93B1, UNKL, USP11, USP2, USP9X, UTP20, UTS2B, VAPA, VHL, VMAC, VPS26B, VPS37B, VPS37C, VSTM2L, VWA1, WDFY1, WDR20, WDR37, WFS1, WHAMM, WIPI2, WNT3A,
WNT4, XPNPEP3, XRCC2, XRCC3, YKT6, ZBED1, ZBTB46, ZC3HAV1, ZCCHC24, ZCCHC3, ZDHHC20, ZDHHC8, ZFP41, ZFPM1, ZFR2, ZHX3, ZKSCAN1, ZNF385A, ZNF425, ZNF467, ZNF469, ZNF470, ZNF496, ZNF501, ZNF532,
ZNF578, ZNF579, ZNF621, ZNF696, ZNF70, ZNF747, ZNF772, ZNF786, ZNF814, ZNF827, ZNRF1, ZSWIM7
